# GLI3 (GLI family zinc finger 3)

Organism: Homo sapiens
Source: ChEA3 tissue library, brain
Content: genes co-expressed with the factor in samples of this tissue

Co-expressed genes (300):
HMGB2, SFRP1, HMGN2, HNRNPA1, HMGA2, EEF1A1, SYNE2, CDON, CHD7, CKS2, HNRNPA2B1, NASP, HELLS, BIRC5, RPS3, ILF2, MID1, UHRF1, DACH1, HNRNPR, MKI67, ORC6, IGF2BP1, RPLP0, RPL3,
RPL18A, MFAP2, SRSF10, SINHCAF, H2AZ1, NONO, EXOSC8, TCF7L1, KIF4A, EZH2, GLI2, KIF22, HMGB1, RAN, SRSF7, OTX1, FANCD2, TRIM24, RPL5, ZNF738, LEF1, UBE2C, GJC1, NUSAP1, HMGN3,
IGF2BP2, MYCN, GINS2, SKIDA1, CBX2, TP53, RBMX, TRIM59, THRAP3, BARD1, NXN, PCLAF, UBE2T, SALL4, MCM3, APEX1, MCM7, LBR, LHX2, CASP2, PTTG1, TGIF2, HNRNPC, CCNB2, MAD2L1,
PHIP, EIF3L, NPM1, SMARCC1, LSM12, SUMO2, LAMA1, KIF23, SMC3, GINS4, SUPT16H, TMEM97, OR5H5P, CENPV, TRA2A, SPC24, ZNF462, ARID2, TMSB15A, RP11-561C5.1, S1PR2, TLE3, TFAP2C, RP11-167P23.2, HMGB3,
FILIP1, TIMELESS, KNOP1, PRR11, KIF2C, CENPK, SRSF3, TRBV23OR9-2, RACK1, DMRTA2, TRIM73, RP11-397K18.1, RP11-1113L8.7, RPL21, CSF2RBP1, NAP1L1, RP11-810H18.1, RPS15A, NUP210P2, AC151960.1, AC009237.6, IGLC4, IGKV6D-41, RP11-505P4.5, RP4-630C24.1,
RP11-326A19.2, RP11-864G5.7, PLAGL1, LL22NC03-84E4.13, SSX14P, RP11-196I18.2, OR4D7P, AC053503.2, RP11-575M4.1, LA16C-2F2.5, MTND2P25, CTD-3051L14.14, RP11-38O23.7, DBET, ARAFP3, AC114755.2, CTD-2206N4.1, IGLV3-24, G3BP1, RP11-539E17.3, OR4R2P, IGKV1OR2-3, LL22NC03-30E12.11, RBMY2UP, RP11-324E6.4,
RP11-317O24.3, RP11-170L3.7, RP13-34L8.8, TRAPPC2P9, RP11-265D20.1, RP1-197O17.3, USP9YP15, POLR2LP1, RP5-1014O16.9, MRPS36P2, OR2A41P, AC009969.1, KRTAP19-2, RP11-313I2.6, RP11-552J9.13, RP11-507A3.1, ZNF736P4Y, RPS28P8, RP11-510N19.3, RP11-147B8.3, RP11-344G13.2, IGLJ4, RP11-427G18.1, RP1-81D8.6, RP11-373F14.1,
SNRPGP16, RP11-163I18.2, AC010086.5, RP11-485B17.3, MTND6P1, RP11-1437A8.2, IGKV1OR2-11, IGKV1OR2-9, AC078974.2, RP11-373F14.2, RP11-118E9.1, XXBAC-BPG13B8.11, AC005042.1, AC006499.9, AC008622.1, AC010518.2, AC011380.1, AC012363.1, AC016734.1, AC022210.1, AC026449.1, AC055866.1, AC063956.1, AC063956.2, AC069499.1,
AC073130.2, AC098784.1, AC104581.1, AC105009.1, AL135842.1, AL138751.1, AL158839.1, AL162426.1, AL356135.1, AP001888.1, CH17-184J24.5, CR759815.1, CR847794.1, CT476828.15, CT476828.7, CT476828.8, GU182339.12, GU182339.6, GU182343.5, GU182347.12, GU182352.6, GU182354.3, GU182354.5, GU182358.3, IGHD1-1,
IGHD1-14, IGHD1-20, IGHD1-26, IGHD1-7, IGHD1OR15-1A, IGHD1OR15-1B, IGHD2-15, IGHD2-2, IGHD2-21, IGHD2-8, IGHD3-16, IGHD3-22, IGHD3-3, IGHD3-9, IGHD4-11, IGHD4-17, IGHD4-23, IGHD4-4, IGHD4OR15-4A, IGHD4OR15-4B, IGHD5-12, IGHD5-18, IGHD5-24, IGHD5-5, IGHD5OR15-5A,
IGHD5OR15-5B, IGHD6-13, IGHD6-19, IGHD6-25, IGHD6-6, IGHD7-27, IGHVIII-22-2, MICG, NMTRS-TGA3-1, RP1-66C13.2, RP11-145M9.2, RP11-157B13.10, RP11-324E6.8, RP11-467N20.8, RP4-655C5.7, RP6-166C19.18, RP6-166C19.23, TEX28P1, TEX28P2, TRBD1, TRDD1, TRDD2, TRDD3, USP9YP24, VN1R105P,
WI2-1043J20.1, XXBAC-BCX105G6.11, ZNF736P12Y, GU182353.5, GU182355.5, IGHJ1P, IGHD2OR15-2A, IGHD2OR15-2B, IGLV3-30, GU182360.3, AL049872.1, RP11-395E19.5, KRT18P53, ELOCP12, ELOCP6, RP11-586K12.7, IGKV2-36, RP11-677O4.5, AC018902.1, TSPY16P, AP000350.8, IGLJ5, AC007322.5, RP11-564H18.1, RP11-453N3.7
